GO term: NAD+-protein-arginine ADP-ribosyltransferase activity
Species: Homo sapiens
Database: Gene Ontology annotations
Description: Catalysis of the reaction: L-arginyl-[protein] + NAD+ = H+ + (ADP-D-ribosyl)-L-arginyl-[protein] + nicotinamide.
Identifier: GO:0106274
Synonyms: NAD(+):L-arginine ADP-D-ribosyltransferase activity; NAD(P)(+)--arginine ADP-ribosyltransferase activity; NAD(P)+:L-arginine ADP-D-ribosyltransferase activity; peptidyl-arginine ADP-ribosylation activity; protein-arginine ADP-ribosyltransferase activity
Parent terms: is a NAD+-protein mono-ADP-ribosyltransferase activity
Aspect: molecular function
Evidence codes: IDA direct assay; IEA electronic annotation; ISS sequence or structural similarity; TAS traceable author statement

Genes annotated directly (6):
- ARF4 (ARF GTPase 4): enables, IDA PMID:1899243
- ART1 (ADP-ribosyltransferase 1): enables, TAS; IEA
- ART3 (ADP-ribosyltransferase 3 (inactive)): enables, IEA
- ART4 (ADP-ribosyltransferase 4 (inactive) (Dombrock blood group)): enables, IEA
- ART5 (ADP-ribosyltransferase 5): enables, IEA
- SIRT6 (sirtuin 6): enables, ISS; IEA
